Gene set: LCLC103H_LUNG
Species: Homo sapiens
Database: Harmonizome dataset CCLE Cell Line Proteomics
Description: Large Cell Lung Carcinoma cell line (Cancer Cell Line Encyclopedia)
Link: https://depmap.org/portal/cell_line/LCLC103H_LUNG
Set type: cell line
Association: gene-cell line associations by differential expression of genes across cell lines
Measurement: protein expression by mass spectrometry

Genes (312):
CD40, C19orf25, YAP1, KRT72, NTM, AGMAT, BTRC, KRAS, DGAT1, DGUOK, MCM10, TSNAX, ZDHHC20, FTL, PDE6D, IFT22, DNPEP, PTPN3, TMCC1, RNF185, LIN28B, VMP1, ANPEP, XRCC3, AARSD1,
CDK5, NDFIP2, GPNMB, CSRP3, TSPO, NLRX1, GNAO1, LARP4B, NUSAP1, STK10, GAMT, TIPIN, SLX4, RBBP8, TSSC4, NPEPL1, ZNF316, SPC25, GAPVD1, BZW2, UBXN2B, TTC28, SRXN1, PKP4, MRPL45,
NIPSNAP3B, NEO1, ME2, VPS28, ANAPC16, RFX7, SACK1D, UBAC1, ANXA11, CENPH, FKBP11, UQCRC1, TRIM65, UTRN, KCNK1, RPL7, EPPK1, PLBD1, MAGEA2, FKBP10, KCTD18, TRIM8, STK3, LASP1, RBM28,
DPYSL5, HADHB, ARSD, GPBP1L1, OSBPL8, RPL38, CFI, ATP5PD, FLAD1, FADD, GEMIN2, HMGXB4, RAB3D, CERS2, CGN, AMBRA1, EIF3C, ING4, JAGN1, ABHD6, POP7, PRPF40A, CDC42SE1, MAP4K4, NUP93,
MPZL1, IRF9, PCCB, PSD3, TIMMDC1, RAB35, USP15, CDC5L, CTTNBP2NL, HDAC9, RPL27, SCAMP2, UBAC2, EML5, ASXL2, TMUB2, CTBP1, HIVEP2, IRAK4, IQGAP2, SLC1A3, PPCDC, GHDC, S100P, LTBP2,
SMIM20, CBX2, GMPPA, L1CAM, N4BP1, HMCES, TNFRSF10A, NFATC4, HEATR6, NEGR1, FAM50B, RPL18A, DIDO1, FKBP8, DTWD1, TUBGCP5, DGCR6L, DHPS, CLUH, PYCR3, SLC39A11, GRB7, RAB11FIP4, GPC1, MINDY1,
CEACAM5, DPH7, BRPF3, GPATCH8, NRIP1, LARP6, CUL4A, MAP1LC3A, SLC25A26, TCP11L1, CDC50A, DNTTIP2, TLCD4, MACROH2A2, TXNDC15, ZNF219, SEC61A1, NDUFA11, GIGYF2, KYNU, ZNF276, DVL1, GPX4, UBQLN1, ARHGAP26,
POLR1D, BPGM, ZNF598, SCAF4, IGFBP7, NSMCE2, RBM12B, MLYCD, RRBP1, KLHL11, RPE, ERCC1, MGAM, PSIP1, DARS1, PITRM1, MRPL13, RFC1, HLCS, VAPA, MARF1, VANGL1, SKA1, PSMG3, TLE3,
SVIL, TRIM29, YBX1, ICOSLG, TUBB2A, PHLDA1, ELF1, IFNAR1, GAPDHS, UCHL3, PPP1R12A, SOD2, RTN4, KIF18A, RPS7, CDK11B, TKFC, ANK3, ABCB7, LPGAT1, RAD23B, JTB, PPP1R12C, ACO1, WDR59,
ALDH1A1, NKRF, TNKS, CASKIN2, MEGF8, ANO1, DCPH1, ATOX1, PRPF38A, ZNF217, PLEKHA5, SDR39U1, ALDH4A1, CD9, PEX19, SDCBP, ZNF91, CENPB, NPC1, DNAJB1, GATD3, LYPLA1, PRDX4, TCERG1, ZNF768,
LIG4, NT5C2, COPS3, SHMT1, CASP8AP2, PSEN1, UFL1, ERCC6, HSPA4L, GART, NOS3, RPRD1B, OLA1, WDR62, CLEC11A, DCXR, TAF4, SETMAR, PSMA5, ASCC3, RPLP1, UCK1, NUMBL, ACTR10, ERLEC1,
EPN3, UTP6, OXSM, RBP7, SLC25A11, RNASEH2C, DTX3L, DHRS7B, BRCA2, MYH2, LIMD2, DHODH, EXOSC4, UBE2K, CNOT9, IFRD1, UBASH3A, CNOT4, SH3GL1, STC2, CP, CCDC88C, HIP1R, NR3C1, HS2ST1,
ZNF184, FZR1, TUSC2, ATP5F1B, RYR1, ADGRG1, POGLUT3, DGKE, RCCD1, TOMM22, BIN3, LTAP1
